stem cell division
Rattus norvegicus, Gene Ontology annotations

The self-renewing division of a stem cell. A stem cell is an undifferentiated cell, in the embryo or adult, that can undergo unlimited division and give rise to one or several different cell types.

Identifier: GO:0017145
Synonyms: stem cell renewal
Parent terms: is a cell division
Child terms with annotated genes: germ-line stem cell division (4); somatic stem cell division (14); asymmetric stem cell division (3)
Aspect: biological process
Evidence codes: IEA electronic annotation; IMP mutant phenotype; ISO sequence orthology; ISS sequence or structural similarity

Genes annotated directly (6):
- Pafah1b1 (platelet-activating factor acetylhydrolase 1b, regulatory subunit 1): involved in, IMP PMID:16144905
- Cul3 (cullin 3): involved in, ISS; IEA; ISO
- Lif (LIF, interleukin 6 family cytokine): involved in, ISO
- Wwtr1 (WW domain containing transcription regulator 1): involved in, IEA; ISO
- Gnl3 (G protein nucleolar 3): involved in, IEA; ISO
- Esrrb (estrogen-related receptor beta): involved in, ISS; ISO

Genes annotated directly: acts upstream of or within, ISO (9):
Cox6b2 Ext1 Myb Nanog Ndufs6 Samd9l Thoc2 Thoc5 Tial1

Further genes annotated to more specific terms (18):
- Bmi1 (BMI1 proto-oncogene, polycomb ring finger)
- Cdkn2a (cyclin-dependent kinase inhibitor 2A)
- Etv5 (ETS variant transcription factor 5)
- Fubp1 (far upstream element binding protein 1)
- Fut9 (fucosyltransferase 9)
- Fzd7 (frizzled class receptor 7)
- Hoxb4 (homeo box B4)
- Ing2 (inhibitor of growth family, member 2)
- Notch1 (notch receptor 1)
- Pofut3 (protein O-fucosyltransferase 3)
- Stra8 (stimulated by retinoic acid 8)
- Tdrd12 (tudor domain containing 12)
- Tgfb2 (transforming growth factor, beta 2)
- Ulk4 (unc-51 like kinase 4)
- Vangl2 (VANGL planar cell polarity protein 2)
- Wnt3a (Wnt family member 3A)
- Wnt7a (Wnt family member 7A)
- Zfp36l2 (zinc finger protein 36, C3H type-like 2)
